Gene set: FOLLICULAR DENDRITIC CELL
Species: Homo sapiens
Database: SignatureDB (Staudt laboratory)

Genes (4):
- FDCSP
- CLU
- CXCL13
- PRNP
